Gene set: Formaldehyde poisoning
Species: Homo sapiens
Database: Enrichr library Rare Diseases AutoRIF ARCHS4 Predictions
Set type: genes associated with a disease
Resource: https://amp.pharm.mssm.edu/geneshot/

Genes (200):
ABCB4, ZC3H12A, SLC2A6, SLAMF1, C9, MTND4P20, KMO, IL27, SPAG5, GLYATL1, L1TD1, ANXA5, RCC2, NEURL3, HSD17B6, NFKB2, ORC1, GYS2, MCM5, AGXT, DPYS, GBP7, APOF, SPHK1, ITIH1,
RASL11A, MSH2, SAA4, TNIP3, SLC25A13, ITIH4, HRG, HPD, ICAM1, NIPAL4, ADH1A, PROC, MTHFD1, HP, RP11-35N6.6, FCAMR, SEPHS1, MASTL, ACSM5, SLC10A1, HEATR1, F13B, CD274, RNF19B, KLKB1,
TRIP10, SLC25A5, RRAS2, HPX, PLAUR, CSE1L, SMS, CCL3, GLYAT, IER3, FMO3, TICAM1, CFHR1, NCAPG, FANCI, ARHGAP11A, SKA3, BHMT, SHMT1, DHX58, CCL3L3, SERPINB2, CYP2C9, SOCS3, FETUB,
GLDC, F9, HAO1, MCM3, RP4-608O15.3, AFM, SOCS1, PTX3, IPO5, CYP8B1, PAICS, INSIG1, USP44, G3BP1, SLC25A47, XXBAC-BPG116M5.17, ALDH4A1, AKR1C4, KNG1, RAN, UGT2B7, ORM2, CYP4A11, APOC4, TDO2,
BLM, CYP2A6, SERPINC1, NCAPG2, RRM1, LMNB1, PSAT1, CFHR2, ANGPTL3, MAT1A, C8A, APOC4-APOC2, MELK, CYP2C8, HSPD1, ANG, C3P1, NR6A1, PI4K2B, PLGLB2, HAO2, ORM1, OSGIN1, SLC22A1, C6,
RAD51AP1, UGT2B4, MSC, FFAR3, CFHR3, AHCY, C8B, EHD1, ACOT12, CD40, PDIA6, CYP2D6, C4BPA, F11, RFC3, MIS18A, CRIPTO, UGT1A4, CFHR5, NPM1, AMBP, SLAMF7, APCS, OASL, VTN,
NFKBIE, IL1RN, GNMT, ZWINT, BAAT, ATF5, MAD2L2, CDC6, SLC16A1, ADORA2A, PLG, CFHR4, BUB1B, CYP4A22, XRCC5, H2AZ1, CCNA2, MCM4, CLCF1, SLC22A7, SERPINA4, APOA5, FEN1, TNFSF9, CPB2,
UGP2, DUSP5, PAH, TRAF1, OTC, ADH4, INHBC, HPR, EPOP, TAT, AGXT2, STK26, SLC2A2, WDHD1, BUB1, ADH6, MMP19, ARG1, ACOD1, UROC1, MBL2, LDHB, SLCO1B1, MAD2L1, TNIP1
